Pathological Protein Aggregation
Homo sapiens, Rat Genome Database disease ontology annotations

A biochemical phenomenon in which misfolded proteins aggregate either intra- or extracellularly. Triggered by factors such as MUTATION, POST-TRANSLATIONAL MODIFICATIONS, and environmental stress, it is generally associated with ALZHEIMER'S DISEASE; PARKINSON'S DISEASE; HUNTINGTON'S DISEASE; and TYPE 2 DIABETES MELLITUS.

Identifier: DOID:9001592
Parent terms: is a Pathologic Processes
Evidence codes: EXP inferred from experiment

Genes annotated directly (1):
- SOD1 (superoxide dismutase 1): EXP from CTD PMID:29649360
